Organism: Mus musculus
Source: miEAA, GO Annotations indirect mature

microRNAs (2):
- mmu-miR-202-3p
- mmu-miR-340-5p

microRNA set: positive regulation of T cell costimulation (GO:2000525)
